Organism: Mus musculus
Source: SMPDB, Enrichment Map gene sets
Note: members projected from human orthologs

Genes (21):
- Slc37a4 (solute carrier family 37 (glucose-6-phosphate transporter), member 4)
- Pgam2 (phosphoglycerate mutase 2)
- Fbp1 (fructose bisphosphatase 1)
- Galm (galactose mutarotase)
- Ldha (lactate dehydrogenase A)
- Tpi1 (triosephosphate isomerase 1)
- Slc2a2 (solute carrier family 2 (facilitated glucose transporter), member 2)
- Hk2 (hexokinase 2)
- Gpi1 (glucose-6-phosphate isomerase 1)
- Slc25a11 (solute carrier family 25 (mitochondrial carrier oxoglutarate carrier), member 11)
- G6pc1 (glucose-6-phosphatase catalytic subunit 1)
- Pck1 (phosphoenolpyruvate carboxykinase 1, cytosolic)
- Pgm1 (phosphoglucomutase 1)
- Mpc1 (mitochondrial pyruvate carrier 1)
- Aldoa (aldolase A, fructose-bisphosphate)
- Pank1 (pantothenate kinase 1)
- Eno1b (enolase 1B, retrotransposed)
- Pcx (pyruvate carboxylase)
- Mdh2 (malate dehydrogenase 2, NAD (mitochondrial))
- Bpgm (2,3-bisphosphoglycerate mutase)
- Pgam1 (phosphoglycerate mutase 1)

Pathway: Glycogenosis, Type IB
Identifier: SMP0000573
